Tetradecanoic acid TTD 00011406
Homo sapiens, Enrichr library DSigDB

Set type: genes related to a drug: targets, kinase assay hits, perturbation signatures and literature links
Resource: http://tanlab.ucdenver.edu/DSigDB/DSigDBv1.0/

Genes (12):
ABL1, ABL2, CALM1, CALM2, CALM3, FKBP1A, HNF4A, LY96, PAFAH1B2, PPARD, RCVRN, TLR4
